Organism: Mus musculus
Source: Mouse Genome Informatics, Mammalian Phenotype annotations of single-gene genotypes

Genes whose perturbation gives this phenotype (3):
- Aplnr (apelin receptor): Aplnr<tm1.1Path>/Aplnr<tm1.1Path> PMID:25062690
- Atp13a3 (ATPase type 13A3): Atp13a3<em2H>/Atp13a3<+> PMID:38626311
- Bmpr2 (bone morphogenetic protein receptor type 2): Bmpr2<tm1Kmi>/Bmpr2<+> PMID:15286002

Further genes annotated to more specific terms (12):
Vip, Vhl, Adora2a, Nos3, Cavin1, Cav1, Nppa, Erg, S100a1, Ada, Lmna, Ace2

Phenotype: increased pulmonary artery pressure
increased pulmonary pressure compared to controls
Identifier: MP:0004012
Parent terms: is a abnormal pulmonary pressure
Child terms with annotated genes: pulmonary hypertension (14)
